Dahlia pinnata: curated Gene Ontology annotations
Source: UniProt-GOA
Evidence codes: IDA direct assay

anthocyanin 6''-O-malonyltransferase activity (molecular function, GO:0033809)
- 3MAT (Malonyl-coenzyme A:anthocyanin 3-O-glucoside-6''-O-malonyltransferase): enables, IDA PMID:12481098
